Organism: Bos taurus
Source: Gene Ontology annotations
Aspect: biological process
Evidence codes: IBA biological aspect of ancestor; IEA electronic annotation

Genes annotated directly (3):
- PTPN2 (protein tyrosine phosphatase non-receptor type 2): involved in, IEA
- PARP14 (poly(ADP-ribose) polymerase family member 14): involved in, IBA; IEA
- OTOP1 (otopetrin 1): involved in, IEA

GO term: negative regulation of type II interferon-mediated signaling pathway
Any process that decreases the rate, frequency or extent of an interferon-gamma-mediated signaling pathway.
Identifier: GO:0060336
Synonyms: negative regulation of immune interferon-mediated signaling pathway; negative regulation of interferon-gamma-mediated signalling pathway
Parent terms: is a negative regulation of cytokine-mediated signaling pathway; is a negative regulation of response to type II interferon; is a regulation of type II interferon-mediated signaling pathway
Regulates: negatively regulates type II interferon-mediated signaling pathway
